Organism: Saccharomyces cerevisiae S288C
Source: Gene Ontology annotations
Aspect: biological process
Evidence codes: IDA direct assay

Genes annotated directly (1):
- FUN26 (nucleoside transmembrane transporter FUN26): involved in, IDA (has input cytosine) PMID:25035431; IDA (has input adenine) PMID:25035431; IDA (has input guanosine) PMID:25035431; IDA (has input hypoxanthine) PMID:25035431; 3 more

Further genes annotated to more specific terms (6):
DAL4, FCY2, FCY21, FCY22, FUI1, FUR4

GO term: nucleobase transport
The directed movement of a nucleobase, any nitrogenous base that is a constituent of a nucleoside, nucleotide, or nucleic acid, into, out of or within a cell, or between cells, by means of some agent such as a transporter or pore.
Identifier: GO:0015851
Synonyms: nucleobase transmembrane transport
Parent terms: is a nitrogen compound transport
Child terms with annotated genes: pyrimidine nucleobase transport (6)
